microRNA set: purine ribonucleoside triphosphate binding (GO:0035639)
Species: Homo sapiens
Database: miEAA, GO Annotations indirect mature

microRNAs (6):
hsa-let-7e-5p hsa-miR-15b-5p hsa-miR-26b-5p hsa-miR-29b-3p hsa-miR-30e-5p hsa-miR-424-5p
